Gene list: R06F6.8
Species: Caenorhabditis elegans
Database: WormEnrichr library PPI Hubs BioGRID 2018
Set type: interaction partners of the named gene

Genes (11):
- M01E5.2 (Mitochondrial ribosome-associated GTPase 2)
- gip-1 (Gamma tubulin complex component protein N-terminal domain-containing protein;Gamma-tubulin complex component)
- rps-27A (Ubiquitin-like protein 1)
- famh-161 (Protein fam-161)
- mig-5 (Segment polarity protein dishevelled homolog mig-5)
- lin-15B (Protein lin-15B)
- zyg-8 (Serine/threonine-protein kinase zyg-8)
- ctf-8 (Ctf8)
- gst-23 (Glutathione S-transferase)
- rpl-21 (Large ribosomal subunit protein eL21)
- Y71G12B.27 (Cyclin-dependent kinases regulatory subunit)
